Organism: Pseudomonas aeruginosa PAO1
Source: Gene Ontology annotations
Aspect: molecular function
Evidence codes: IEA electronic annotation

Genes annotated directly (1):
- lipA (lactonizing lipase): enables, IEA

GO term: lipoate synthase activity
Catalysis of the reaction: [[Fe-S] cluster scaffold protein carrying a second [4Fe-4S]2+ cluster] + N(6)-octanoyl-L-lysyl-[protein] + 2 oxidized [2Fe-2S]-[ferredoxin] + 2 S-adenosyl-L-methionine + 4 H+ = [[Fe-S] cluster scaffold protein] + N(6)-[(R)-dihydrolipoyl]-L-lysyl-[protein] + 4 Fe3+ + 2 hydrogen sulfide + 2 5'-deoxyadenosine + 2 L-methionine + 2 reduced [2Fe-2S]-[ferredoxin].
Identifier: GO:0016992
Synonyms: lipoic acid synthase
Parent terms: is a sulfurtransferase activity
